Organism: Homo sapiens
Source: Probes & Drugs

Targets (16):
- GRIA1 (glutamate ionotropic receptor AMPA type subunit 1): biochemical pActivity 6.16
- GRIA2 (glutamate ionotropic receptor AMPA type subunit 2): biochemical pActivity 6.16
- GRIA3 (glutamate ionotropic receptor AMPA type subunit 3): biochemical pActivity 6.16
- GRIA4 (glutamate ionotropic receptor AMPA type subunit 4): biochemical pActivity 6.16
- GRIK1 (glutamate ionotropic receptor kainate type subunit 1): biochemical pActivity 4.89
- GRIK2 (glutamate ionotropic receptor kainate type subunit 2): biochemical pActivity 4.89
- GRIK3 (glutamate ionotropic receptor kainate type subunit 3): biochemical pActivity 4.89
- GRIK4 (glutamate ionotropic receptor kainate type subunit 4): biochemical pActivity 4.89
- GRIK5 (glutamate ionotropic receptor kainate type subunit 5): biochemical pActivity 4.89
- GRIN1 (glutamate ionotropic receptor NMDA type subunit 1): biochemical pActivity 4.36
- GRIN2A (glutamate ionotropic receptor NMDA type subunit 2A): biochemical pActivity 4.36
- GRIN2B (glutamate ionotropic receptor NMDA type subunit 2B): biochemical pActivity 4.36
- GRIN2C (glutamate ionotropic receptor NMDA type subunit 2C): biochemical pActivity 4.36
- GRIN2D (glutamate ionotropic receptor NMDA type subunit 2D): biochemical pActivity 4.36
- GRIN3A (glutamate ionotropic receptor NMDA type subunit 3A): biochemical pActivity 4.36
- GRIN3B (glutamate ionotropic receptor NMDA type subunit 3B): biochemical pActivity 4.36

Compound: NS-257
